Organism: Saccharomyces cerevisiae S288C
Source: Alliance of Genome Resources disease annotations
Evidence codes: IEA electronic annotation

Associated genes (1):
- TRS130 (transport protein particle complex II subunit TRS130): implicated via orthology, IEA based on Trappc10 (Mmu)

Disease: agnathia-otocephaly complex
A physical disorder characterized by mandibular hypoplasia or agnathia, ventromedial auricular malposition (melotia) and/or auricular fusion (synotia), and microstomia with oroglossal hypoplasia or aglossia. Holoprosencephaly is the most commonly identified association, but skeletal, genitourinary and cardiovascular anomalies and situs inversus have been reported.
Identifier: DOID:0060341
Synonyms: agnathia-holoprosencephaly; agnathia-holoprosencephaly-situs inversus syndrome; AGOTC; dysgnathia complex; dysgnathia complex, agnathia-holoprosencephaly; otocephaly
Parent terms: is a physical disorder; is a holoprosencephaly; is a Jaw Abnormalities
